Organism: Homo sapiens
Source: Gene Ontology annotations
Aspect: biological process
Evidence codes: IDA direct assay; IEA electronic annotation; ISS sequence or structural similarity

Genes annotated directly (4):
- ING5: involved in, IDA PMID:12750254
- MT1G (metallothionein 1G): involved in, IDA PMID:18332874
- ALOX15B (arachidonate 15-lipoxygenase type B): involved in, IDA PMID:11839751
- ING4: involved in, IDA PMID:12750254

Genes annotated directly: involved in, ISS (9):
- MT1A (metallothionein 1A)
- MT1F (metallothionein 1F)
- MT1E (metallothionein 1E)
- MT1H (metallothionein 1H)
- MT1L (metallothionein 1L (pseudogene))
- MT1B (metallothionein 1B)
- MT1M (metallothionein 1M)
- MT1X (metallothionein 1X)
- MT2A (metallothionein 2A)

Genes annotated directly: involved in, IEA (5):
- IGFBP5
- STK3 (serine/threonine kinase 3)
- CDKN1A (cyclin dependent kinase inhibitor 1A)
- CDKN1B (cyclin dependent kinase inhibitor 1B)
- PTK6 (protein tyrosine kinase 6)

Further genes annotated to more specific terms (174):
IP6K2, TMEM196, ESR2, TMPRSS4, NDRG3, SEMA3G, EPHA7, MAP2, MYOZ1, CCN3, FRZB, FGFR3, EI24, ADIPOR1, NPPA, SESN1, PPARA, ADAM15, ARHGAP4, RBBP7, SCGB3A1, HSPA1B, PML, CRYAB, BCL11A,
PTPRS, NPPB, RNF6, CYP27B1, TP53, WT1, SPP1, ULK2, TGFB2, CDHR2, BST2, RGS2, CRLF3, ZC3H12D, SLIT1, SESN2, SPHK2, TP53TG5, DACT3, TRIM46, NPR1, SLC6A4, BMPR2, YY1, WWC3,
SERTAD3, RERG, ING1, DDX3X, MIR17HG, FBP1, HRG, KCNK2, RBP4, AGTR2, MIR199B, MINAR1, ACVR1B, MIR199A1, HYAL1, GAS1, BDKRB1, PSRC1, PHB1, MSTN, GNG4, MYL2, CCDC85B, GJA1, OSGIN1,
MIR873, BBS2, TOMM70, MIR25, STK11, DCBLD2, OSGIN2, CDKN2D, BCL6, BRCA1, SIPA1, HNF4A, CCAR2, ABHD17A, JADE1, CAPRIN2, SH3BP4, PTCH1, RGS4, CFL1, SERTAD2, MAG, ENO1, PTEN, CDKL3,
VGLL4, SMARCA4, RTN4R, BMP10, SEMA5A, PPP1R9B, RB1, RACK1, PPARD, TCHP, CTDP1, WWC2, NAIF1, ACVRL1, KIAA0319, NOG, HYAL2, RGMA, CDKN2AIP, PAK1, DIP2B, FHL1, MIR200B, G6PD, FOXP1,
GSK3A, WWC1, CDH1, GDF2, SMAD4, DCC, SFRP1, GNAS, BTG1, ULK1, ENPP1, SMAD3, LATS2, DUSP10, CDKN2C, SEMA6D, MT3, NME6, SFRP2, TBX5, PPT1, MSX1, SLIT3, SMARCA2, GDF15,
HSPA1A, ST7L, DAB2, SLIT2, DCUN1D3, TGFB1, INHBA, RTN4, DCSTAMP, SEMA6C, TSPYL2, WFDC1, MEG3, CGRRF1, CAV3, PTPRJ, PRDM11, OSTN, MIR1-1, FGF13, CDKN2A, TP73, DNAJB2, SOX17

GO term: negative regulation of growth
Any process that stops, prevents or reduces the rate or extent of growth, the increase in size or mass of all or part of an organism.
Identifier: GO:0045926
Synonyms: down regulation of growth; down-regulation of growth; downregulation of growth
Parent terms: is a regulation of growth; is a negative regulation of biological process
Regulates: negatively regulates growth
Child terms with annotated genes: negative regulation of cell growth (152); negative regulation of growth rate (1); negative regulation of developmental growth (68)
